negative regulation of glucose transport
Homo sapiens, Harmonizome dataset GO Biological Process Annotations

Any process that decreases the frequency, rate or extent of glucose transport. Glucose transport is the directed movement of the hexose monosaccharide glucose into, out of or within a cell, or between cells, by means of some agent such as a transporter or pore. (Gene Ontology, GO_0010829)

Link: http://amigo.geneontology.org/amigo/term/GO:0010829
Set type: biological process
Association: gene-biological process associations from curated gene annotations
Measurement: association by literature curation

Genes (15):
- INPP5K (inositol polyphosphate-5-phosphatase K)
- TNF (tumor necrosis factor)
- PID1 (phosphotyrosine interaction domain containing 1)
- PEA15 (proliferation and apoptosis adaptor protein 15)
- IL1B (interleukin 1 beta)
- MZB1 (marginal zone B and B1 cell specific protein)
- OSTN (osteocrin)
- PRKCA (protein kinase C alpha)
- PRKCB (protein kinase C beta)
- LMBRD1 (LMBR1 domain containing 1)
- GSK3A (glycogen synthase kinase 3 alpha)
- PRKAA1 (protein kinase AMP-activated catalytic subunit alpha 1)
- GRB10 (growth factor receptor bound protein 10)
- ENPP1 (ectonucleotide pyrophosphatase/phosphodiesterase 1)
- SELENOS (selenoprotein S)
